# regulation of inward rectifier potassium channel activity (GO:1901979)

Organism: Mus musculus
Source: miEAA, GO Annotations indirect mature

microRNAs (4):
mmu-miR-223-3p, mmu-miR-124-3p, mmu-miR-362-5p, mmu-miR-26a-5p
